Organism: Homo sapiens
Source: ChEA3 tissue library, innate immunity
Content: genes co-expressed with the factor in samples of this tissue

Co-expressed genes (300):
NPAT, ZNF708, C2orf69, CTDSPL2, ZNF43, RP11-1021N1.1, CSTF1, UBXN8, SHLD3, SLC39A9, TMA16, FKBP7, GOPC, PNPLA3, NTNG1, MED31, TSLIG2, WDFY1, IDNK, GTF2H1, RNASEL, RNF121, COMMD2, ZBTB49, TMED4,
ZHX1-C8orf76, CLYBL, ANKRD39, AC104532.2, ZDHHC21, BOLA2B, SLC35D1, ERG28, SIGLEC17P, HSPA14, XXBAC-BPG181M17.5, RPP14, HIBCH, MOK, RP11-613M10.9, SUGT1P3, MMGT1, PCYOX1, CWC15, C11orf58, UBA3, ZNF713, EPM2A, MTBP, ALDH4A1,
ING2, FDX1, EMC7, THAP7, TNNI2, IVNS1ABP, BSG, HCG4P5, ATG4C, PDCD2L, CEP43, AC018755.18, TATDN1, SMUG1, ERCC3, HMGN2P4, LRRC47, SMIM7, PPP2R1B, ARCN1, PCBD1, MESD, SDR39U1, VAMP3, SNHG33,
AC069368.3, LRRC37A5P, UQCR10, NCBP2AS2, STX16, HEATR3, ACBD3, ANKRA2, MIPEPP3, INHCAP, USP38, TTI1, EMC1, CCDC25, ZNF737, RCE1, ATG12, PLEKHA3, MAP10, AC000367.1, MCAM, CNNM3, FAF2, STBD1, TCEAL1,
CCDC7, QPCT, DEPDC7, TOR1A, SIGLEC11, ANGEL1, C9orf85, DZANK1, NUDT8, PMS2P4, SRD5A3, ALG1, SCAMP3, ISCU, MRS2, PIK3R1, SNAPC5, RRAS, AC027612.6, STRA13, ALDH1B1, URI1, CRIPT, RAB11A, ABCC6P1,
OPA1, PSMG2, MS4A4A, RBM12B, SETD9, FAM174C, GALNT11, RP11-43F13.1, RARS1, POGLUT3, RAB8A, TET2, TSPAN12, CDIP1, ZNF35, PMS1, EGLN1P1, CCDC34, NAXE, ARV1, COG3, ZNF343, TMEM14B, SUMF2, CRLF3,
TCEA1, CTD-3092A11.1, MTCO1P15, ZNF420, UBE2L5, TMEM35B, MBIP, ABHD14A-ACY1, VPS33B, ABCC11, MED29, CTSV, MTATP8P2, CAAP1, FKBP1C, ZNF100, SLC35E4, LRPAP1, GDAP2, PIP4P2, PIK3R4, TXNDC9, GAPDHP61, TIMM10B, DPCD,
RSPH3, RP11-20I23.3, IER3IP1, R3HCC1L, KDSR, PFDN2, TMSB4XP4, ADK, MED8, GGH, NUBPL, RP11-599B13.6, SLC35B1, CTSO, DUSP28, INTS15, SPATA20, CLOCK, SWSAP1, NR1D2, IPO5P1, RAB11AP2, LACTB2, GOT2, DEMA1,
CTC-360J11.5, RP1-300I2.3, HSFY5P, RP11-657G5.2, RETSAT, IGKV2-19, AC004129.7, IGKV1-35, FOXN2, AC068287.1, HNRNPK, RP11-107P7.2, IGFBP6, LDLRAD3, SIGLEC7, GINM1, MTCYBP6, NTAQ1, PIP5KL1, RP6-166C19.12, RP6-166C19.13, RP6-166C19.15, RP6-166C19.19, RP6-166C19.21, RPL7AP13,
RP11-324E6.4, TRPM7, ZNF519P2, SH3RF2, RP11-413N13.1, CT47A10, CT47A2, CT47A3, CT47A4, CT47A5, CT47A8, CT47A9, DEFB112, RP11-359P18.2, RP5-1021I20.7, RP11-359P18.8, MTND4LP19, RP11-536P16.8, AMDHD1, RP11-80N2.2, RP11-74M13.3, RP11-275O4.4, RP11-440D17.1, TUBB4BP5, RP11-101B14.4,
GARIN5A, UNC50, IGKV2D-36, RP1-81D8.4, FAM90A22, PREB, DEFB105B, RP11-25D10.1, RP11-66B24.3, AC009161.1, IGHVIII-67-2, RP13-146A14.1, CTD-2526A2.5, AP000949.1, IGLV3-31, RP11-841C19.4, CFAP68, FADS1, HNRNPDLP3, RP11-598F17.2, RXYLT1, AC063956.1, AC063956.2, RP11-568A7.1, RP11-744J10.2,
RP11-432M8.10, MPC1, YME1L1P1, OR6C73P, RPS21P8, LCE4A, PRAMEF11, GS1-388B5.8, RP11-483E23.10, TUBB1P2, RMDN2, RAB14, DEFB117, RP11-183E24.1, RP1-302D9.5, RP11-275N1.3, CLUHP2, TP53TG3HP, DEFB133, AC009969.1, RP11-292K15.1, DLGAP5P1, RP11-37O16.8, USP9YP1, CTD-2151A2.3

Transcription factor: LIN54 (lin-54 DREAM MuvB core complex component)
